# Broad inferior crus of antihelix

Organism: Homo sapiens
Source: Human Phenotype Ontology gene annotations

Increased width of the inferred cross-section of the inferior crus.

Genes with this phenotype in their diseases (1):
- WBP4 (WW domain binding protein 4): NEURODEVELOPMENTAL DISORDER WITH HYPOTONIA, FEEDING DIFFICULTIES, FACIAL DYSMORPHISM, AND BRAIN ABNORMALITIES (OMIM:620852, 1/9)

Identifier: HP:0011237
Synonyms: Antihelix, inferior crus, broad
Parent terms: is a Abnormality of inferior crus of antihelix
